DOCK4-AS1
Homo sapiens, Enrichr library lncHUB lncRNA Co-Expression

Set type: genes whose expression correlates most with the named gene across public RNA-seq samples
Resource: https://amp.pharm.mssm.edu/lnchub/

Genes (100):
- ELK4 (ETS transcription factor ELK4)
- SHPRH (SNF2 histone linker PHD RING helicase)
- PHC3 (polyhomeotic homolog 3)
- ANKRD36B (ankyrin repeat domain 36B)
- BLTP1 (bridge-like lipid transfer protein family member 1)
- ZNF451 (zinc finger protein 451)
- RGPD5 (RANBP2 like and GRIP domain containing 5)
- OR1L6 (olfactory receptor family 1 subfamily L member 6)
- BIRC6 (baculoviral IAP repeat containing 6)
- MBD5 (methyl-CpG binding domain protein 5)
- TYW5 (tRNA-yW synthesizing protein 5)
- GJA9 (gap junction protein alpha 9)
- HAPSTR1 (HUWE1 associated protein modifying stress responses)
- SPMIP2 (sperm microtubule inner protein 2)
- SUMO4 (small ubiquitin like modifier 4)
- KMT2C (lysine methyltransferase 2C)
- SFT2D2 (SFT2 domain containing 2)
- TAS2R3 (taste 2 receptor member 3)
- ANKRD36C (ankyrin repeat domain 36C)
- POU5F2 (POU domain class 5, transcription factor 2)
- ANKRD36 (ankyrin repeat domain 36)
- KIAA0825 (KIAA0825)
- ZNF124 (zinc finger protein 124)
- TAS2R20 (taste 2 receptor member 20)
- PRSS48 (serine protease 48)
- PLEKHA3 (pleckstrin homology domain containing A3)
- C11orf65 (chromosome 11 open reading frame 65)
- AGO3 (argonaute RISC catalytic component 3)
- MYSM1 (Myb like, SWIRM and MPN domains 1)
- ATAD2B (ATPase family AAA domain containing 2B)
- RBM12B (RNA binding motif protein 12B)
- KCNRG (potassium channel regulator)
- NEBL (nebulette)
- DNAH14 (dynein axonemal heavy chain 14)
- GDAP2 (ganglioside induced differentiation associated protein 2)
- ZNF891 (zinc finger protein 891)
- VMP1 (vacuole membrane protein 1)
- TAS2R4 (taste 2 receptor member 4)
- PBOV1 (prostate and breast cancer overexpressed 1)
- SPDYE5 (speedy/RINGO cell cycle regulator family member E5)
- ZNF407 (zinc finger protein 407)
- GPR52 (G protein-coupled receptor 52)
- MAK (male germ cell associated kinase)
- SPDYE16 (speedy/RINGO cell cycle regulator family member E16)
- TAS2R50 (taste 2 receptor member 50)
- ZNF782 (zinc finger protein 782)
- ANKAR (ankyrin and armadillo repeat containing)
- USP45 (ubiquitin specific peptidase 45)
- TAS2R19 (taste 2 receptor member 19)
- MAP3K2 (mitogen-activated protein kinase kinase kinase 2)
- NFAT5 (nuclear factor of activated T cells 5)
- LCOR (ligand dependent nuclear receptor corepressor)
- ZNF484 (zinc finger protein 484)
- ZDHHC21 (zDHHC palmitoyltransferase 21)
- ALMS1 (ALMS1 centrosome and basal body associated protein)
- DIP2C-AS1 (DIP2C antisense RNA 1)
- CCDC7 (coiled-coil domain containing 7)
- OCLM
- ADAM20 (ADAM metallopeptidase domain 20)
- ANKRD61 (ankyrin repeat domain 61)
- BRWD1 (bromodomain and WD repeat domain containing 1)
- NOTCH2NLA (notch 2 N-terminal like A)
- DGKH (diacylglycerol kinase eta)
- RGPD6 (RANBP2 like and GRIP domain containing 6)
- UBN2 (ubinuclein 2)
- MON2 (MON2 regulator of endosome-to-Golgi trafficking)
- ZNF717 (zinc finger protein 717)
- VPS13B (vacuolar protein sorting 13 homolog B)
- CDR1 (cerebellar degeneration related 1)
- GPR82 (G protein-coupled receptor 82)
- WDPCP (WD repeat containing planar cell polarity effector)
- TAS2R46 (taste 2 receptor member 46)
- GCNT7 (glucosaminyl (N-acetyl) transferase family member 7)
- DSPP (dentin sialophosphoprotein)
- GPR18 (G protein-coupled receptor 18)
- INO80D (INO80 complex subunit D)
- TVP23C (trans-golgi network vesicle protein 23 homolog C)
- ZNF91 (zinc finger protein 91)
- VPS13C (vacuolar protein sorting 13 homolog C)
- RC3H1 (ring finger and CCCH-type domains 1)
- INTS6 (integrator complex subunit 6)
- RGPD8 (RANBP2 like and GRIP domain containing 8)
- N4BP2L2 (NEDD4 binding protein 2 like 2)
- RO60 (Ro60, Y RNA binding protein)
- ZBTB37 (zinc finger and BTB domain containing 37)
- ZBED6 (zinc finger BED-type containing 6)
- ATXN1 (ataxin 1)
- WDR74 (WD repeat domain 74)
- ZBTB20 (zinc finger and BTB domain containing 20)
- SLC60A2 (solute carrier family 60 member 2)
- SLC9C1 (solute carrier family 9 member C1)
- SPATA31G1 (SPATA31 subfamily G member 1)
- ZNF460 (zinc finger protein 460)
- TAS2R13 (taste 2 receptor member 13)
- CCDC144A (coiled-coil domain containing 144A)
- CPLANE1 (ciliogenesis and planar polarity effector complex subunit 1)
- TAS2R30 (taste 2 receptor member 30)
- TAS2R31 (taste 2 receptor member 31)
- FSIP2 (fibrous sheath interacting protein 2)
- SPDYE1 (speedy/RINGO cell cycle regulator family member E1)
